# nucleoside diphosphate biosynthetic process

Organism: Homo sapiens
Source: Harmonizome dataset GO Biological Process Annotations
Set type: biological process
Association: gene-biological process associations from curated gene annotations
Measurement: association by literature curation

The chemical reactions and pathways resulting in the formation of a nucleoside diphosphate, a compound consisting of a nucleobase linked to a deoxyribose or ribose sugar esterified with diphosphate on the sugar. (Gene Ontology, GO_0009133)

Genes (9):
AK1, AK2, AK3, AK5, CMPK1, CMPK2, DTYMK, ENTPD8, GUK1

Link: http://amigo.geneontology.org/amigo/term/GO:0009133
